Organism: Mus musculus
Source: miEAA, GO Annotations indirect mature

microRNAs (9):
- mmu-miR-541-5p
- mmu-miR-3075-5p
- mmu-miR-1953
- mmu-miR-9-5p
- mmu-miR-345-5p
- mmu-miR-324-3p
- mmu-miR-758-3p
- mmu-miR-1905
- mmu-miR-203-3p

microRNA set: pyramidal neuron migration to cerebral cortex (GO:0021852)
